Compound: WAY-269114
Species: Homo sapiens
Database: Probes & Drugs

Targets (7):
- TP53 (tumor protein p53): biochemical pActivity 4.95
- SMN1 (survival of motor neuron 1, telomeric): biochemical pActivity 4.45
- TSHR (thyroid stimulating hormone receptor): biochemical pActivity 4.8
- HPGD (15-hydroxyprostaglandin dehydrogenase): biochemical pActivity 4.85
- MAPT (microtubule associated protein tau): biochemical pActivity 4.55
- RAB9A (RAB9A, member RAS oncogene family): biochemical pActivity 5.85
- NPC1 (NPC intracellular cholesterol transporter 1): biochemical pActivity 5.75
